GO0006814 sodium ion transport
Homo sapiens, miEAA, miRWalk GO mature

microRNAs (34):
hsa-let-7b-5p, hsa-let-7c-5p, hsa-let-7d-5p, hsa-let-7e-5p, hsa-miR-1-3p, hsa-miR-100-5p, hsa-miR-101-3p, hsa-miR-106b-5p, hsa-miR-10a-5p, hsa-miR-122-5p, hsa-miR-124-3p, hsa-miR-128-3p, hsa-miR-1296-5p, hsa-miR-130b-3p, hsa-miR-148b-3p, hsa-miR-16-5p, hsa-miR-17-5p, hsa-miR-186-5p, hsa-miR-18a-3p, hsa-miR-193b-3p, hsa-miR-196a-5p, hsa-miR-24-3p, hsa-miR-26b-5p, hsa-miR-30a-5p, hsa-miR-30c-5p,
hsa-miR-330-5p, hsa-miR-335-5p, hsa-miR-373-3p, hsa-miR-423-5p, hsa-miR-484, hsa-miR-615-3p, hsa-mir-877, hsa-miR-9-5p, hsa-miR-93-3p
